# Fibrodysplasia ossificans progressiva ORPHA:337

Organism: Homo sapiens
Source: Enrichr library Orphanet Augmented 2021
Set type: genes associated with a disease
Resource: http://www.orphadata.org/

Genes (101):
- ABLIM3 (actin binding LIM protein family member 3)
- ACTN1 (actinin alpha 1)
- ACVR1 (activin A receptor type 1)
- ADAM12 (ADAM metallopeptidase domain 12)
- ADAM9 (ADAM metallopeptidase domain 9)
- AMIGO2 (adhesion molecule with Ig like domain 2)
- ANO6 (anoctamin 6)
- ANXA1 (annexin A1)
- ANXA2 (annexin A2)
- ANXA5 (annexin A5)
- BMPR2 (bone morphogenetic protein receptor type 2)
- CAPN2 (calpain 2)
- CCN2 (cellular communication network factor 2)
- CD151 (CD151 molecule (Raph blood group))
- CD59 (CD59 molecule (CD59 blood group))
- CFH (complement factor H)
- COPZ2 (coat protein complex I subunit zeta 2)
- CRIM1 (cysteine rich transmembrane BMP regulator 1)
- CTDSPL (CTD small phosphatase like)
- CTSA (cathepsin A)
- CTSB (cathepsin B)
- CTSL (cathepsin L)
- DAB2 (DAB adaptor protein 2)
- DOCK1 (dedicator of cytokinesis 1)
- EHD2 (EH domain containing 2)
- ELK3 (ETS transcription factor ELK3)
- EMP1 (epithelial membrane protein 1)
- EPAS1 (endothelial PAS domain protein 1)
- EXT1 (exostosin glycosyltransferase 1)
- EXT2 (exostosin glycosyltransferase 2)
- FAM114A1 (family with sequence similarity 114 member A1)
- FAP (fibroblast activation protein alpha)
- FN1 (fibronectin 1)
- FNDC3B (fibronectin type III domain containing 3B)
- FSTL1 (follistatin like 1)
- GNS (glucosamine (N-acetyl)-6-sulfatase)
- HEBP1 (heme binding protein 1)
- HTRA1 (HtrA serine peptidase 1)
- IL1R1 (interleukin 1 receptor type 1)
- IL6ST (interleukin 6 cytokine family signal transducer)
- ITGAV (integrin subunit alpha V)
- ITGB1 (integrin subunit beta 1)
- ITGB5 (integrin subunit beta 5)
- LAMB2 (laminin subunit beta 2)
- LAPTM4A (lysosomal protein transmembrane 4 alpha)
- LEPROT (leptin receptor overlapping transcript)
- LOX (lysyl oxidase)
- LRP1 (LDL receptor related protein 1)
- LTBP2 (latent transforming growth factor beta binding protein 2)
- MMP1 (matrix metallopeptidase 1)
- MMP14 (matrix metallopeptidase 14)
- MMP2 (matrix metallopeptidase 2)
- MYOF (myoferlin)
- NECTIN2 (nectin cell adhesion molecule 2)
- NIBAN2 (niban apoptosis regulator 2)
- NPTN (neuroplastin)
- NRP1 (neuropilin 1)
- NTN4 (netrin 4)
- PALLD (palladin, cytoskeletal associated protein)
- PAM (peptidylglycine alpha-amidating monooxygenase)
- PAPSS2 (3'-phosphoadenosine 5'-phosphosulfate synthase 2)
- PDGFC (platelet derived growth factor C)
- PDLIM5 (PDZ and LIM domain 5)
- PLSCR4 (phospholipid scramblase 4)
- PRNP (prion protein (Kanno blood group))
- PROS1 (protein S)
- PTPN12 (protein tyrosine phosphatase non-receptor type 12)
- PTTG1IP (PTTG1 interacting protein)
- PXDC1 (PX domain containing 1)
- RAB11FIP5 (RAB11 family interacting protein 5)
- RAPH1 (Ras association (RalGDS/AF-6) and pleckstrin homology domains 1)
- RBMS1 (RNA binding motif single stranded interacting protein 1)
- RIN2 (Ras and Rab interactor 2)
- RNF11 (ring finger protein 11)
- RRAS (RAS related)
- S100A10 (S100 calcium binding protein A10)
- SCARB2 (scavenger receptor class B member 2)
- SDC4 (syndecan 4)
- SDCBP (syndecan binding protein)
- SELENON (selenoprotein N)
- SEMA3C (semaphorin 3C)
- SERPINB6 (serpin family B member 6)
- SERPINE1 (serpin family E member 1)
- SH3BP4 (SH3 domain binding protein 4)
- SLC35D2 (solute carrier family 35 member D2)
- SNX9 (sorting nexin 9)
- SPSB1 (splA/ryanodine receptor domain and SOCS box containing 1)
- SRPX2 (sushi repeat containing protein X-linked 2)
- SVIL (supervillin)
- TGFBI (transforming growth factor beta induced)
- TGFBR2 (transforming growth factor beta receptor 2)
- THBS1 (thrombospondin 1)
- TIMP1 (TIMP metallopeptidase inhibitor 1)
- TIMP2 (TIMP metallopeptidase inhibitor 2)
- TM4SF1 (transmembrane 4 L six family member 1)
- TNS1 (tensin 1)
- TPM1 (tropomyosin 1)
- VAMP3 (vesicle associated membrane protein 3)
- VCL (vinculin)
- VEGFC (vascular endothelial growth factor C)
- WWC2 (WW and C2 domain containing 2)
